# dorsal root

Organism: Danio rerio
Source: FishEnrichr library Anatomy GeneRIF Predicted zscore
Set type: genes predicted for the term from their co-expression with genes already linked to it

Genes (54):
- adgrg6 (adhesion G protein-coupled receptor G6)
- ahr2 (aryl hydrocarbon receptor 2)
- angptl2b (angiopoietin like 2b)
- boc (BOC cell adhesion associated, oncogene regulated)
- cdh11 (cadherin 11, type 2, OB-cadherin (osteoblast))
- cdh5 (cadherin 5)
- cdon (cell adhesion associated, oncogene regulated)
- cldnb (claudin b)
- col12a1a (collagen, type XII, alpha 1a)
- csf3a (colony stimulating factor 3 (granulocyte) a)
- dusp6 (dual specificity phosphatase 6)
- fbn3 (fibrillin 3)
- fgfr2 (fibroblast growth factor receptor 2)
- flt4 (fms related receptor tyrosine kinase 4)
- fn1a (fibronectin 1a)
- foxc1b (forkhead box C1b)
- gpr132b (G protein-coupled receptor 132b)
- hapln1a (hyaluronan and proteoglycan link protein 1a)
- heg1 (heart development protein with EGF like domains 1)
- hes4 (hes family bHLH transcription factor 4)
- hey1 (hes related family bHLH transcription factor with YRPW motif 1)
- hmcn2 (hemicentin 2)
- itga8 (integrin subunit alpha 8)
- itgb1a (integrin subunit beta 1a)
- jag1b (jagged canonical Notch ligand 1b)
- kank2 (KN motif and ankyrin repeat domains 2)
- kdm6ba (lysine demethylase 6Ba)
- klf6a (KLF transcription factor 6a)
- kremen1 (kringle containing transmembrane protein 1)
- lama5 (laminin subunit alpha 5)
- lrp5 (low density lipoprotein receptor-related protein 5)
- ltbp3 (latent transforming growth factor beta binding protein 3)
- mmp11a (matrix metallopeptidase 11a)
- mmp15a (matrix metallopeptidase 15a)
- mmp15b (matrix metallopeptidase 15b)
- myh10 (myosin, heavy chain 10, non-muscle)
- myo1b (myosin IB)
- myo1cb (myosin Ic, paralog b)
- notch1b (notch receptor 1b)
- nrarpa (NOTCH regulated ankyrin repeat protein a)
- pdgfra (platelet-derived growth factor receptor, alpha polypeptide)
- pmaip1 (phorbol-12-myristate-13-acetate-induced protein 1)
- prdm1a (PR domain containing 1a, with ZNF domain)
- prdm5 (PR domain containing 5)
- prrx1b (paired related homeobox 1b)
- rock2a (rho-associated, coiled-coil containing protein kinase 2a)
- sox9a (SRY-box transcription factor 9a)
- tgfb1a (transforming growth factor, beta 1a)
- tgfb2 (transforming growth factor, beta 2)
- tgfb3 (transforming growth factor, beta 3)
- trpv4 (transient receptor potential cation channel, subfamily V, member 4)
- vcanb (versican b)
- vgll4b (vestigial-like family member 4b)
- wwtr1 (WW domain containing transcription regulator 1)
